Organism: Homo sapiens
Source: ChEA3 tissue library, brain
Content: genes co-expressed with the factor in samples of this tissue

Co-expressed genes (300):
CTB-63M22.1 RPL36 RPS13 RPS17 AC006386.1 AC012005.1 RARRES2P8 RPS26 FAM166AP9 SNRPF KRTAP9-12P RP11-589M2.1 RPL12P38 ZNF970P PPP1R1AP2 ZNF90 RPL35 RFPL4AP1 TAF9P1 TAF9P2 RP11-36C20.1 DEFB114 RPL12 RP11-395E19.4 AC005034.2
RP11-586D5.3 RP11-567B20.1 DEFB107A RP11-80N2.2 CU104787.1 RP11-638D14.1 KRTAP4-2 RP11-864G5.8 RP1-52J10.9 NANOGP3 DEFB107B AC004062.2 RP11-114H7.3 KIR2DS5 LCE3E RP11-776A13.2 RP11-485B17.5 RP11-697E23.1 RP11-373D7.1 RP11-472E5.3 IGLV3-17 AF196972.10 RP5-901A4.5 USP9YP32 USP9YP7
AC024361.1 RP11-600G3.1 KRTAP9-7 TSPY12P RP11-626K17.2 GS1-466O4.5 RP11-468N14.4 CTD-3051L14.14 RP11-501H19.2 CTD-2526L21.2 RP11-726G23.10 RP5-905H7.4 RP11-5P18.11 CTD-2267G17.2 RAB9AP4 RP4-785J1.1 AC126407.1 CYP2C60P OR5H1 RP11-767C6.1 RP11-325M4.2 PPP1R26P5 IGHVIII-5-2 PRRC2CP1 PIEZO1P1
RP13-146A14.1 RP11-323I14__A.1 USP9YP12 RP1-43O17.2 KRTAP9-10P USP9YP33 CTD-2593A12.3 CDY19P RP11-347H15.6 ZNF736P2Y IGKV2-18 RP11-541G7.4 CT47A10 CT47A2 CT47A3 CT47A4 CT47A5 CT47A8 CT47A9 LL22NC03-102D1.16 AC006445.1 IGHD3OR15-3A IGHD3OR15-3B RP11-609L23.3 RP5-1021I20.7
AC026185.1 IGHVIII-76-1 IGHJ2P RP1-93L7.4 RPS21 REXO1L4P RP11-32B5.4 OR7G2 RP1-249C1.1 AC007967.2 PTP4A1P5 IGHVIII-67-3 H2ACP1 RP11-56L13.6 RP11-303G3.10 ZYXP1 CH17-60O17.4 HSFY7P HSFY8P RP11-143N13.4 RP11-373F14.2 TSPY25P IGLVVI-25-1 OR7G15P CTD-3216D2.4
RNF138P2 AC006335.10 CTD-2054H24.1 RP11-564H18.1 REXO1L9P RP11-163I18.2 IGHVIII-26-1 RP11-31A23.1 IGHVII-65-1 AC010518.3 RP11-736K12.1 RP11-434J24.3 SSX11P AC003958.6 IGHVII-53-1 RP11-552J9.13 TRAPPC2P8 AC007322.5 MTND3P24 RP11-413N13.1 OR5AP1P RP11-27G13.5 TRAPPC2P5 IGLJ4 RP11-586K12.7
RP11-109F19.1 AC010141.6 AL049872.1 IGHJ1P IGLV3-30 RP11-468N14.3 GU182353.5 GU182355.5 AC005042.1 AC006499.9 AC008622.1 AC010518.2 AC011380.1 AC012363.1 AC016734.1 AC022210.1 AC026449.1 AC055866.1 AC063956.1 AC063956.2 AC069499.1 AC073130.2 AC098784.1 AC104581.1 AC105009.1
AL135842.1 AL138751.1 AL158839.1 AL162426.1 AL356135.1 AP001888.1 CH17-184J24.5 CR759815.1 CR847794.1 CT476828.15 CT476828.7 CT476828.8 GU182339.12 GU182339.6 GU182343.5 GU182347.12 GU182352.6 GU182354.3 GU182354.5 GU182358.3 IGHD1-1 IGHD1-14 IGHD1-20 IGHD1-26 IGHD1-7
IGHD1OR15-1A IGHD1OR15-1B IGHD2-15 IGHD2-2 IGHD2-21 IGHD2-8 IGHD3-16 IGHD3-22 IGHD3-3 IGHD3-9 IGHD4-11 IGHD4-17 IGHD4-23 IGHD4-4 IGHD4OR15-4A IGHD4OR15-4B IGHD5-12 IGHD5-18 IGHD5-24 IGHD5-5 IGHD5OR15-5A IGHD5OR15-5B IGHD6-13 IGHD6-19 IGHD6-25
IGHD6-6 IGHD7-27 IGHVIII-22-2 MICG NMTRS-TGA3-1 RP1-66C13.2 RP11-145M9.2 RP11-157B13.10 RP11-324E6.8 RP11-467N20.8 RP4-655C5.7 RP6-166C19.18 RP6-166C19.23 TEX28P1 TEX28P2 TRBD1 TRDD1 TRDD2 TRDD3 USP9YP24 VN1R105P WI2-1043J20.1 XXBAC-BCX105G6.11 ZNF736P12Y RP11-1437A8.2
IGHD2OR15-2A IGHD2OR15-2B ELOCP12 ELOCP6 GU182360.3 RP11-395E19.5 CH17-184J24.3 CH17-184J24.4 CH17-220P3.1 CH17-220P3.2 CH17-220P3.3 RP11-453N3.7 KRT18P53 AC018902.1 KRTAP9-11P TSPY16P MTND1P1 RP6-166C19.17 RP6-166C19.20 LCE3B AC010655.1 TSPY18P TSPY19P IGKV2-36 RP11-651H2.1
TSPY21P SPRR2C TRBJ1-4 MTND2P3 ELOCP35 TRBJ2-1 IGHVII-67-1 AC009121.1 RP11-443C10.3 RFPL4AP7 RP11-467N20.6 RP11-450H5.4 RP11-485B17.3 DUX4L1 DUX4L2 DUX4L3 DUX4L5 DUX4L6 MTND3P20 RP11-552E4.4 RP11-338N12.1 RP11-147B8.3 AC078974.2 RP11-429G17.2 AB019438.66

Transcription factor: TCF7 (transcription factor 7)
